Organism: Homo sapiens
Source: ChEA3 tissue library, cervix
Content: genes co-expressed with the factor in samples of this tissue

Co-expressed genes (300):
SEZ6L2, FXYD4, MCRIP2P1, FOLR1, MSLN, BANF1P2, CACNG6, NXPE2, RAB40C, ADAMTS20, C13orf42, MTCL1P1, AC004057.1, APOC3, C3, PRKAR1B, GNMT, KLK1, MT4, ZNF768, FXYD5, ZNF358, TPSP2, BMP6, ZG16B,
FOXF2, FOXC1, SSTR5, SERPINF2, EEF2, AKAP4, CLU, UROC1, RNF208, AC005943.2, TUBB4BP7, PSCA, RP11-565P22.6, CST2, ZDHHC9, TSC22D4, RPS2P5, ASPDH, GARIN5A, ABHD17C, RP11-277P12.6, ARRDC2, RPS4XP3, VIP, CREB3L3,
RP5-1087E8.2, NUS1P1, ZNF395, MATK, COL4A6, LY6K, KRTAP5-1, FCHO1, RPS28P7, EVPLL, BORCS8-MEF2B, GAGE2E, ZNF385A, UBQLN4, RUSF1, IRGC, RP11-515E23.1, PRSS21, SLC44A3-AS1, NOL3, BNIP5, RPS2, PIGT, LINC01556, NTS,
OR7E7P, TNNT1, IFITM10, SLC5A10, SAMD10, MSLNL, CDK5R2, SETD1A, CCDC86, RP11-5A19.5, KCND1, CCN5, RHOT1P1, SYVN1, RP13-128O4.3, WIZ, PLP2, HHLA1, RP11-156P1.2, BTBD2, NFKBIL1, RP11-242D8.3, DMTN, SH3KBP1, SGCZ,
CDC37, FBXL16, RNF44, TNFRSF1A, SCAMP2, UBQLN4P1, AC073150.6, CLDN9, BAIAP3, SIN3B, RPL23AP42, SAMD1, ELK1, AC018641.7, PTPRR, SOX13, ZFPL1, WFDC10B, WBP1LP2, BCKDK, PYCR1, PHETA1, RAD23A, MED25, ANKRD24,
PRR14, HSPD1P16, DLX4, GATA2, LLNLR-304A6.2, ARAF, CCDC187, IL33R, CH507-42P11.2, CLIC5, PRKCG, IZUMO4, MMP23B, PGLS, RARA, TCF3, FHL3, ANKRD34A, ZNF865, FAM90A25P, TMEM164, ZBTB12, TPBG, ZYX, KCNE4,
AC112497.1, NR1H2, SLC38A5, ALDOA, GDI1, MEF2B, RP11-393K19.1, C1orf226, ZNF579, RPL13P12, ATXN2L, OTUD5, OSBP2, PRSS41, EIF3G, CAMSAP3, RPRML, GIT1, MPG, KCTD15, GRK5, CD68, LMO7, SF3A2, PRKCSH,
RTL8A, AL109927.1, TMEM221, RPL28, CCDC120, LPAR2, RP11-396M11.1, TNRC18P2, ZNF653, C10orf90, FARSA, CYP2S1, AC006449.1, AC006449.2, GABRP, CCDC166, EEFSEC, RPS3, PIERCE1, RRAS, MEN1, CHERP, SERPINB6, AC068134.10, WIPI2,
AC005077.14, LHX8, SLC45A3, PNCK, SYDE1, LRP5, HSD17B1P1, RP11-466H18.1, MAGEA8, DEPDC7, AC005154.8, HLA-U, ZNRF2P1, LTBP4, RP11-435I10.3, RASGEF1C, GRB7, SLC19A1, PLD3, SPINDOC, HOXC10, PDE2A, ELF4, CFB, SOWAHC,
SPACDR, SLC16A8, ARL8A, RP5-1022E24.6, RP11-572P18.1, HCG4B, SORBS3, ALX1, C8orf58, RPS2P4, RP13-254B10.1, MED12, SCAMP3, SLPI, RELA, HMG20B, YIPF2, RIN1, FGF17, OTX1, STX4, WASH7P, ZNF784, EXOSC5, TBC1D3C,
APEX2, PAQR5, CLRN3, CA9, RHPN2, DNAAF3, MBD6, CCDC124, GRIN2D, HSPBP1, RPS11, DOK4, EIF1P4, B4GALT7, STX1A, LOXL2, OR51B4, FBRSL1, TTC9B, PLIN3, RP11-212D19.4, AC092384.1, MYO1G, AC018892.9, RPL18,
CYP2W1, ALG1L6P, DEPTOR, C11orf24, CRTC2, DNASE1L1, C3orf36, ECE2, C1QL1, KIAA0319, POLD2, PSMD4P1, ZNF609, CCL25, FKBP8, AC006548.19, TICAM1, CTD-2545M3.6, B4GALT3, VEGFB, ORAI1, GRB10, ALG3, ITGA5, ATP5MF-PTCD1

Transcription factor: ARID3C (AT-rich interaction domain 3C)
